GO term: RNA 2'-phosphatase activity
Species: Sus scrofa
Database: Gene Ontology annotations
Description: Catalysis of the reaction: H2O + a 3'-end 2'-phospho-ribonucleotide-RNA = a 3'-end ribonucleotide-RNA + phosphate.
Identifier: GO:0160273
Synonyms: Ribonucleic acid 2'-phosphatase activity; RNA 2'-Pase activity
Parent terms: is a phosphatase activity; is a catalytic activity, acting on RNA
Aspect: molecular function
Evidence codes: IEA electronic annotation

Genes annotated directly (1):
- ANGEL2 (angel homolog 2): enables, IEA
